type I pneumocyte differentiation
Sus scrofa, Gene Ontology annotations

The process in which a relatively unspecialized cell acquires specialized features of a type I pneumocyte. A type I pneumocyte is a flattened cell with greatly attenuated cytoplasm and a paucity of organelles.

Identifier: GO:0060509
Synonyms: membranous pneumocyte differentiation
Parent terms: is a lung epithelial cell differentiation
Aspect: biological process
Evidence codes: IEA electronic annotation

Genes annotated directly (1):
- NFIB (nuclear factor I B): involved in, IEA
